# alpha-glucosidase activity

Organism: Danio rerio
Source: ZFIN single-gene phenotypes, by affected structure or process
Aspect: molecular function

Catalysis of the hydrolysis of terminal, non-reducing alpha-linked alpha-D-glucose residue with release of alpha-D-glucose.

Genes whose perturbation gives this phenotype (1):
- gaa (alpha glucosidase): (decreased efficacy) gaa<zf752/zf752> ZDB-PUB-170104-2

Identifier: GO:0090599
Parent terms: is a glucosidase activity
